Organism: Homo sapiens
Source: Rat Genome Database disease ontology annotations
Evidence codes: IAGP association of genotype and phenotype

Genes annotated directly (1):
- PI4KB (phosphatidylinositol 4-kinase beta): IAGP from ClinVar; IAGP from OMIM

Disease: autosomal dominant nonsyndromic deafness 87
An autosomal dominant nonsyndromic deafness characterized by prelingual profound sensorineural hearing loss with inner ear anomalies, including cochlear maldevelopment, absence of the osseous spiral lamina, and/or an enlarged vestibular aqueduct that has material basis in heterozygous mutation in the PI4KB gene on chromosome 1q21.
Identifier: DOID:0070606
Synonyms: Deafness, autosomal dominant 87; DFNA87; PI4KB-RELATED CONDITION
Parent terms: is a autosomal dominant nonsyndromic deafness
